# TMEM219

Organism: Homo sapiens
Source: miEAA, NPInter mature

microRNAs (52):
hsa-miR-1229-3p, hsa-miR-654-3p, hsa-miR-4267, hsa-miR-520g-3p, hsa-miR-552-3p, hsa-miR-214-3p, hsa-miR-548d-3p, hsa-miR-1228-3p, hsa-miR-660-5p, hsa-miR-377-3p, hsa-miR-541-3p, hsa-miR-764, hsa-miR-4324, hsa-miR-362-3p, hsa-miR-576-3p, hsa-miR-195-3p, hsa-miR-4257, hsa-miR-424-3p, hsa-miR-658, hsa-miR-4313, hsa-miR-657, hsa-miR-15a-3p, hsa-miR-16-1-3p, hsa-miR-412-3p, hsa-miR-670-3p,
hsa-miR-1972, hsa-miR-3142, hsa-miR-4251, hsa-miR-3127-5p, hsa-miR-22-3p, hsa-miR-188-3p, hsa-miR-1266-5p, hsa-miR-329-3p, hsa-miR-3115, hsa-miR-497-3p, hsa-miR-3201, hsa-miR-24-2-5p, hsa-miR-4286, hsa-miR-4303, hsa-miR-361-3p, hsa-miR-665, hsa-miR-3138, hsa-miR-1293, hsa-miR-15b-3p, hsa-miR-520h, hsa-miR-205-3p, hsa-miR-761, hsa-miR-1294, hsa-miR-125a-3p, hsa-miR-382-3p,
hsa-miR-4263, hsa-miR-532-3p
